# LRAT domain containing 

Organism: Homo sapiens
Source: HGNC gene groups

References: PMID:16234259.

Members (3):
- LRAT (lecithin retinol acyltransferase)
- LRATD1 (LRAT domain containing 1)
- LRATD2 (LRAT domain containing 2)

Further genes annotated to more specific terms (5):
PLAAT5, PLAAT2, PLAAT1, PLAAT3, PLAAT4

Identifier: HGNC group 1692
Child terms with annotated genes: Phospholipase A and acyltransferase family (PLAAT) (5)
